Gene list: GOMF_STEROID_BINDING
Species: Mus musculus
Database: MSigDB 2026.2.Mm, GO molecular function
Description: steroid binding
Exact source: GO:0005496

Members (116):
- Akr1c21 (aldo-keto reductase family 1, member C21)
- Anxa6 (annexin A6)
- Apoa1 (apolipoprotein A-I)
- Apoa2 (apolipoprotein A-II)
- Apod (apolipoprotein D)
- Ar (androgen receptor)
- Atp1a1 (ATPase, Na+/K+ transporting, alpha 1 polypeptide)
- Atp1a2 (ATPase, Na+/K+ transporting, alpha 2 polypeptide)
- Atp5po (ATP synthase peripheral stalk subunit OSCP)
- Cav1 (caveolin 1, caveolae protein)
- Cd81 (CD81 antigen)
- Comp (cartilage oligomeric matrix protein)
- Crp (C-reactive protein, pentraxin-related)
- Cyp11b1 (cytochrome P450, family 11, subfamily b, polypeptide 1)
- Cyp2r1 (cytochrome P450, family 2, subfamily r, polypeptide 1)
- Cyp3a13 (cytochrome P450, family 3, subfamily a, polypeptide 13)
- Ephx1 (epoxide hydrolase 1, microsomal)
- Erlin1 (ER lipid raft associated 1)
- Esr1 (estrogen receptor 1 (alpha))
- Esr2 (estrogen receptor 2 (beta))
- Esrra (estrogen related receptor, alpha)
- Esrrb (estrogen related receptor, beta)
- Esrrg (estrogen-related receptor gamma)
- Fabp1 (fatty acid binding protein 1, liver)
- Gas1 (growth arrest specific 1)
- Gc (vitamin D binding protein)
- Gper1 (G protein-coupled estrogen receptor 1)
- Gpr141 (G protein-coupled receptor 141)
- Gpr141b (G protein-coupled receptor 141B)
- Gpr155 (G protein-coupled receptor 155)
- Gpr183 (G protein-coupled receptor 183)
- Gramd1a (GRAM domain containing 1A)
- Gramd1b (GRAM domain containing 1B)
- Gramd1c (GRAM domain containing 1C)
- Gstm1 (glutathione S-transferase, mu 1)
- Hsd11b1 (hydroxysteroid 11-beta dehydrogenase 1)
- Hsd11b2 (hydroxysteroid 11-beta dehydrogenase 2)
- Hsd17b1 (hydroxysteroid (17-beta) dehydrogenase 1)
- Hsd17b10 (hydroxysteroid (17-beta) dehydrogenase 10)
- Hsd3b1 (hydroxy-delta-5-steroid dehydrogenase, 3 beta- and steroid delta-isomerase 1)
- Hsd3b4 (hydroxy-delta-5-steroid dehydrogenase, 3 beta- and steroid delta-isomerase 4)
- Hsd3b5 (hydroxy-delta-5-steroid dehydrogenase, 3 beta- and steroid delta-isomerase 5)
- Hsd3b9 (hydroxy-delta-5-steroid dehydrogenase, 3 beta- and steroid delta-isomerase 9)
- Igf1 (insulin-like growth factor 1)
- Insig1 (insulin induced gene 1)
- Insig2 (insulin induced gene 2)
- Minar2 (membrane integral NOTCH2 associated receptor 2)
- Nfe2l1 (nuclear factor, erythroid derived 2,-like 1)
- Ninj2 (ninjurin 2)
- Npc1 (NPC intracellular cholesterol transporter 1)
- Npc1l1 (NPC1 like intracellular cholesterol transporter 1)
- Npc2 (NPC intracellular cholesterol transporter 2)
- Nr1h4 (nuclear receptor subfamily 1, group H, member 4)
- Nr3c1 (nuclear receptor subfamily 3, group C, member 1)
- Nr3c2 (nuclear receptor subfamily 3, group C, member 2)
- Osbp (oxysterol binding protein)
- Osbp2 (oxysterol binding protein 2)
- Osbpl10 (oxysterol binding protein-like 10)
- Osbpl11 (oxysterol binding protein-like 11)
- Osbpl1a (oxysterol binding protein-like 1A)
- Osbpl2 (oxysterol binding protein-like 2)
- Osbpl3 (oxysterol binding protein-like 3)
- Osbpl5 (oxysterol binding protein-like 5)
- Osbpl6 (oxysterol binding protein-like 6)
- Osbpl7 (oxysterol binding protein-like 7)
- Osbpl8 (oxysterol binding protein-like 8)
- Osbpl9 (oxysterol binding protein-like 9)
- Paqr7 (progestin and adipoQ receptor family member VII)
- Paqr8 (progestin and adipoQ receptor family member VIII)
- Pgr (progesterone receptor)
- Pikfyve (phosphoinositide kinase, FYVE type zinc finger containing)
- Pmp2 (peripheral myelin protein 2)
- Prom2 (prominin 2)
- Ptch1 (patched 1)
- Rela (Rela proto-oncogene, NFKB subunit)
- Rora (RAR-related orphan receptor alpha)
- Rorc (RAR-related orphan receptor gamma)
- Scap (SREBF chaperone)
- Scarb2 (scavenger receptor class B, member 2)
- Scgb1b10 (secretoglobin, family 1B, member 10)
- Scgb1b12 (secretoglobin, family 1B, member 12)
- Scgb1b19 (secretoglobin, family 1B, member 19)
- Scgb1b20 (secretoglobin, family 1B, member 20)
- Scgb1b24 (secretoglobin, family 1B, member 24)
- Scgb1b27 (secretoglobin, family 1B, member 27)
- Scgb1b3 (secretoglobin, family 1B, member 3)
- Scgb1b30 (secretoglobin, family 1B, member 30)
- Scp2 (sterol carrier protein 2, liver)
- Serpina6 (serine (or cysteine) peptidase inhibitor, clade A, member 6)
- Shbg (sex hormone binding globulin)
- Sidt1 (SID1 transmembrane family, member 1)
- Slc22a2 (solute carrier family 22 (organic cation transporter), member 2)
- Slc38a9 (solute carrier family 38, member 9)
- Smo (smoothened, frizzled class receptor)
- Soat1 (sterol O-acyltransferase 1)
- Soat2 (sterol O-acyltransferase 2)
- Star (steroidogenic acute regulatory protein)
- Stard3 (StAR related lipid transfer domain containing 3)
- Stard3nl (STARD3 N-terminal like)
- Stard4 (StAR related lipid transfer domain containing 4)
- Stard5 (StAR related lipid transfer domain containing 5)
- Stard6 (StAR related lipid transfer domain containing 6)
- Sting1 (stimulator of interferon response cGAMP interactor 1)
- Sult2b1 (sulfotransferase family, cytosolic, 2B, member 1)
- Syp (synaptophysin)
- Tmem199
- Tmem97 (transmembrane protein 97)
- Tspo2 (translocator protein 2)
- Tulp3 (TUB like protein 3)
- Ugt1a1 (UDP glucuronosyltransferase 1 family, polypeptide A1)
- Ugt1a7c (UDP glucuronosyltransferase 1 family, polypeptide A7C)
- Ugt1a8 (UDP glucuronosyltransferase 1 family, polypeptide A8)
- Ugt1a9 (UDP glucuronosyltransferase 1 family, polypeptide A9)
- Vdac1 (voltage-dependent anion channel 1)
- Vdac2 (voltage-dependent anion channel 2)
- Vdr (vitamin D (1,25-dihydroxyvitamin D3) receptor)
